# protein localization to organelle

Organism: Mus musculus
Source: miEAA, miRPathDB GO Biological process mature

microRNAs (6):
- mmu-miR-135a-5p
- mmu-miR-135b-5p
- mmu-miR-466b-5p
- mmu-miR-466c-5p
- mmu-miR-466o-5p
- mmu-miR-615-5p
